ZNF215 (zinc finger protein 215)
Homo sapiens, ChEA3, ARCHS4 co-expression library

Content: the 300 genes whose expression follows the factor's most closely across public RNA-seq samples

Co-expressed genes (300):
ZNF840P, WEE2, BTG4, GDF9, TRIM77, OOSP2, OOEP, NLRP9, EBLN1, KPNA7, TUBB8P7, CFAP58, BCL2L10, TRIM77BP, REC114, ACTL8, ACCSL, HNRNPA1P8, NLRP13, TUBB8, TUBB8B, TUBB7P, DPPA5, NLRP4, EIF4A3P1,
TUBBP5, TUBB8P9, TUBB8P10, DPPA3, BOD1, DLGAP5, NCAPD2P1, TPRXL, ZAR1L, GEMIN5, OR8G5, DNMT1, ZP4, H1-1, PTTG1, NLRP11, FAM220A, TUBB8P4, DPPA3P2, PCP4L1, SSU72L3, ZP2, SH2D4A, IZUMO1R, ADAD1,
OOSP1, IGHEP1, ELK2AP, PADI6, ABCC6P1, CDK7, OTX2, ZC2HC1B, FIGLA, ARMC2, IGKV2-36, ESCO2, CHEK1, TUBB8P6, UNC13C, HSF2BP, FAM13A, PAIP1, CCDC27, RPL23AP68, AURKA, TCL1A, SPDYC, HPF1, MKRN6P,
NANOS1, KHDC3L, PROSER1, OR1N1, GTF2A1L, SOHLH2, SASS6, DCDC2, DDX10, TUBB8P8, ZP3, ZAR1, FAM228A, NLRP5, SVOPL, OR51A8P, PDE8B, BMP15, UHRF1, TECTA, CYP2C60P, FUCA1P1, MICAL2, RNF34, IGKJ2,
H1-8, FBXW12, OR2M3, USP2, PABPN1L, CUL5, NLRP8, SUPT20HL2, SPDL1, SLC6A5, ALG1L15P, SKP2, IWS1, MOS, GNA14, TDRD1, RBMX2, HENMT1, DEPDC7, UBE2Q2, SAXO1, NAA11, RBM46, CCNB3, TRIM6,
PKD1L3, PRELID2, GABRR3, NUCB1, MIXL1, PCDH11X, PCNA, NANOG, STPG1, ATXN7L3, MAD2L1, PHEX, MTCO1P43, ZNF850, TUBB8P11, CNBD1, GINS2, IPO8, ARB2BP, OR4F8P, CCDC25, MSRA, MINK1, ZNF713, ISY1-RAB43,
CIC, GTSF1, POLB, DNAI7, RIOK1, SKA1, CCZ1B, NOC3L, RADIL, ZBTB8B, CCDC15, HYLS1, DNAJC5, AKT1, RIIAD1, TLE5, PPP1R9B, PDCL3, ZNF90, MIS18A, IQUB, NR6A1, TCF23, DCDC2C, IGHV3OR16-12,
SDF4, GRINA, TAOK2, INPPL1, NUP35, CENPK, GPR39, CFAP92, AFG2A, NFE2L1, CCDC77, OXCT2, CENPB, ZFP42, SLC6A21P, POLR3G, SLC38A8, RAB1B, ASS1P11, ZSWIM3, FBXO43, SBF1, OR1E2, PRPF40A, UNKL,
GANAB, APH1A, AURKC, GEMIN6, PRKACA, CHMP4B, MOGS, RXRA, UPF1, TLN1, CCDC59, TENT4A, ZNF155, NLRP2, CEP76, PLXNB2, MTF2, TBC1D9B, NOP9, CLK3P2, ZNF556, ZNF793, HELLS, EIF4E, AUNIP,
GLYATL3, CA5A, NPFFR1, ZNF665, ADD1, BLTP2, BRCA2, EFCAB10, SH3BP5L, GNB1, TERF1, OR7D2, PTPA, GNAT2, BAG6, LASP1, CAPNS1, EHBP1L1, PNLDC1, GNB2, KDM5C, PARL, USP44, LDHAL6A, PAK1IP1,
OGFR, TMEM266, RAB5C, USP19, ANAPC2, ARHGEF11, SZRD1, PRKCSH, CHAF1B, SNRNP70, GLB1L3, U2AF2, CRIPTO3, MYH9, LAMP1, ASF1A, FAM124A, GNAI2, PPP6R1, TERB1, NELFB, RHBG, DGCR2, SNRPD1, PNPLA6,
TLE6, ZBTB7B, PSMA2, CCDC73, FAM221A, GRTP1, JARID2, CHD3, FLII, ESRP1, SMG5, CCDC150, TMEM259, SLC26A8, DLEU1, RAB35, MRPL42, OR4F2P, KIF6, ZBTB8A, PBX2, ACADVL, CARMIL1, ZNF674, DNAJB2
